Organism: Drosophila melanogaster
Source: Gene Ontology annotations
Aspect: biological process
Evidence codes: IEA electronic annotation

Genes annotated directly (1):
- AMPdeam (AMP deaminase): involved in, IEA

GO term: IMP salvage
Any process which produces inosine monophosphate from derivatives of it, without de novo synthesis.
Identifier: GO:0032264
Parent terms: is a IMP biosynthetic process; is a purine ribonucleotide salvage
